Gene list: IOMMLEE
Species: Homo sapiens
Database: Harmonizome dataset Achilles Cell Line Gene Essentiality Profiles
Description: Malignant meningioma cell line. (BRENDA Tissue and Enzyme Source Ontology, BTO_0004464)
Set type: cell line
Association: gene-cell line associations by sensitivity of cell line to gene knockdown
Measurement: relative cell proliferation

Increased fitness (173):
L3MBTL1, ZNF267, FPR3, RUFY1, PTPN11, MLH1, CYB5R3, GLUD2, PPIA, PTGR3, RPE, CCNI, NDUFV1, CRY1, CUL3, ECD, MRPS21, SHC4, MSC, KDM3B, SYNCRIP, FUS, TFDP3, KCTD8, CASP7,
ZNF174, MTHFD1, DYNLL1, PHF3, JUNB, NUP153, IFNA13, TMED7-TICAM2, ZC3H13, KCNE2, PRSS2, DLD, GALNT4, KRT23, RGL4, SOX18, ZNF253, ADHFE1, MAP6, RPS6, OR52B2, HTT, HAAO, AGA, ZBTB22,
CYP2A6, SERPINB8, CTTN, G3BP1, GRM5, PTH2R, ANOS1, TAAR2, RPL34, LYAR, ZFYVE9, THADA, CABP1, IFNA1, CHST14, AK1, CABLES1, RXRG, MAGED1, CAPN9, LOC650157, UBL7, ZNF32, MAN2B1, SGK1,
SLC17A5, ME2, PTPN1, PRKAR1A, ATP2B1, NLGN1, DR1, CPSF2, FGF12, INMT, SULT1C2, ZNF619, EGR3, IVD, SLC36A2, GLUD1, RBM10, TICAM2, TAS2R1, H2AX, SSX3, SP1, ACVR1, AKR1E2, THBS1,
IARS1, RNF167, AKAP9, PRDM4, UBE2F-SCLY, HECTD2, UBE2F, SNRPD2, AMDHD1, PECR, FPGS, AP3S1, LAMA2, WNT10B, HPCA, MIS18BP1, NPM1, EXOSC8, LMO4, TRIM68, NPC2, TEAD2, GABRB2, PPID, BMP7,
AIRE, SIRT4, IGFBP5, PRF1, POC1B-GALNT4, SF3A3, GPX3, IL20, ACVR2B, ZNF273, MYF6, ARHGEF3, POLR1B, ATP6V0A4, RAN, CPA6, ZNF579, EDF1, ASF1B, NR1H2, ACSM1, TRPC4, SLC25A3, DLST, BTAF1,
ERP44, LOC729739, CALML3, PLK3, NDUFAB1, HTR2C, G2E3, LEFTY1, XBP1, GRB10, TENT4A, CLIC2, ZNF707, CXCL1, GNAL, SLCO1B7, KLF13, NFYB, KCNB2, PMF1-BGLAP, KATNB1, SLC30A9, H2AC13

Decreased fitness (188):
GVINP1, LILRA2, FBXL20, STX17, S100A7A, AGAP3, PSMD5, RUNDC3A, DTX3L, RLIM, XPOT, SPHK1, F3, FBXW2, RERG, PRSS48, FETUB, NQO2, ZNF554, ARL3, DNAI7, GPR15, HS6ST3, GALNT3, TNFRSF17,
ZNF35, ARSF, UGT2B15, NTAN1, HCN1, NME5, PPP1R8, AWAT2, LMO1, OLFM1, MARF1, HTR1E, OR56B1, PTPN6, LSR, DBH, USO1, SCARF1, NRDC, SPCS2, HSDL2, GATM, SLC4A7, ATXN10, LSM1,
ADAMTS1, RAB31, RNF144A, SPRYD7, RGSL1, ZFHX3, USP7, DDX4, ZNF521, PLCB4, AIFM3, CD99, EME1, CHRNB2, ADAM21, SCN1B, ELAVL2, ITGAM, ZNF555, EED, OR51T1, PDE3A, PLXNA4, RASA2, EBP,
LYPLAL1, CETN3, MT3, PTBP3, ADCY3, POLE2, PCDHGB1, ESX1, GRIN2A, MAN2A2, SEC23B, GALNT13, KRT5, REG1B, HDAC7, FZD4, SLC4A9, PRKAR2A, SLCO1B1, CLCA4, TAS2R20, COL14A1, RAB35, NRIP3, FKBP9,
PLA2R1, TGFB2, POP1, CASP8AP2, TUBD1, PKD2L1, SYT13, SNX2, RYR1, MRM2, RARS2, SLC1A5, HIPK1, BCL7C, RNF19B, SPOCK3, PDE12, SPATS2L, TRPV5, NECTIN4, MTCH2, WHR1, VPS13D, TRAT1, EIF4G1,
BRMS1, RND3, UBAP2, AP3D1, SACS, PNLIP, AMY2A, MRC2, LPCAT2, UBE2J1, PRDM7, ACSL3, PCDHB14, RRAGA, LPAR3, RNF217, PDCD1, LRRFIP1, PDCD4, MS4A2, NINJ2, FERMT1, ACOT12, ALX3, EML2,
AKIP1, IRX6, ZFP37, SGPP1, EHMT1, WWTR1, NELL2, CYP26A1, PPRC1, CACNB4, STX5, NME1-NME2, ZNF439, GABRB3, VHLL, KCNK10, CCL19, B3GAT2, RBBP6, FGF22, AKT3, GJA3, NME7, RAB36, IL10RB,
GSDME, CCL24, EEF1D, TXNDC8, WDR33, CDAN1, DCP1A, OR13A1, ZNF702P, DDB2, BRAF, FOXI1, TSPO
